# Bladder_Chiyomaru10_20genes

Organism: Homo sapiens
Source: GeneSigDB
Tissue: Bladder
Study organism: Human
Platform: Agilent_HumanGenome
Source paper: PMID 20160723, Table21

Table 2. Top 20 genes that were down-regulated by >0.5-fold in miR-145 transfectants in comparison with the control Abbreviation: NADH¼nicotinamide adenine dinucleotide.

Genes (19):
NIN, TGFBR2, SWAP70, NIPSNAP1, GMFB, DTD1, COXFA4, TMEM9B, FSCN1, GOLM1, PPP3CA, TMEM116, NCEH1, PCBP2, FAM3C, FUCA2, ACBD5, PDCD4, VMA21
